Organism: Danio rerio
Source: FishEnrichr library GO Biological Process 2018
Set type: genes annotated to a Gene Ontology biological process

Genes (11):
atoh8, atp6v1h, ccnd1, csf1ra, dio1, dio2, dio3b, dmbx1a, dmbx1b, olfm1a, vsx2

Gene set: regulation of neural retina development (GO:0061074)
